Organism: Mus musculus
Source: MSigDB 2026.2.Mm, GO biological process

Members (8):
- Ctns (cystinosis, nephropathic)
- Duox1 (dual oxidase 1)
- Duoxa1 (dual oxidase maturation factor 1)
- Duoxa2 (dual oxidase maturation factor 2)
- Gata3 (GATA binding protein 3)
- Hpn (hepsin)
- Pax8 (paired box 8)
- Slco1c1 (solute carrier organic anion transporter family, member 1c1)

Gene set: GOBP_REGULATION_OF_THYROID_HORMONE_GENERATION
regulation of thyroid hormone generation
Exact source: GO:2000609
